# morphogen activity

Organism: Xenopus tropicalis
Source: Gene Ontology annotations
Aspect: molecular function
Evidence codes: IBA biological aspect of ancestor; ISS sequence or structural similarity

Acts as a trigger for a pattern specification process when present at a specific concentration within a gradient.

Genes annotated directly (3):
- dand5 (DAN domain family member 5, BMP antagonist): enables, IBA
- gdf3 (growth differentiation factor 3): enables, ISS
- cer1 (cerberus 1, DAN family BMP antagonist): enables, IBA

Identifier: GO:0016015
Parent terms: is a receptor ligand activity
